GO0031214 biomineral tissue development
Homo sapiens, miEAA, miRWalk GO mature

microRNAs (14):
hsa-miR-124-3p, hsa-miR-135b-5p, hsa-miR-146a-5p, hsa-miR-148a-3p, hsa-miR-16-5p, hsa-miR-21-5p, hsa-miR-26b-5p, hsa-miR-299-5p, hsa-miR-320a-3p, hsa-miR-324-5p, hsa-miR-335-5p, hsa-miR-423-5p, hsa-miR-92a-3p, hsa-miR-98-5p
